Organism: Homo sapiens
Source: Probes & Drugs

Targets (4):
- ERBB2 (erb-b2 receptor tyrosine kinase 2): inhibitor; drug target
- ERBB3 (erb-b2 receptor tyrosine kinase 3): inhibitor; drug target
- ERBB4 (erb-b2 receptor tyrosine kinase 4): inhibitor; drug target
- EGFR (epidermal growth factor receptor): inhibitor; drug target

Compound: tarloxotinib
